neural tube formation
Xenopus tropicalis, Gene Ontology annotations

The formation of a tube from the flat layer of ectodermal cells known as the neural plate. This will give rise to the central nervous system.

Identifier: GO:0001841
Synonyms: neural tube morphogenesis; neurulation
Parent terms: is a embryonic epithelial tube formation; part of neural tube development
Child terms with annotated genes: primary neural tube formation (10)
Aspect: biological process
Evidence codes: IMP mutant phenotype

Genes annotated directly (2):
- cdk2ap2 (cyclin-dependent kinase 2 associated protein 2): acts upstream of or within, IMP PMID:17112317
- slc39a12 (solute carrier family 39 (zinc transporter), member 12): acts upstream of or within, IMP PMID:23716681

Further genes annotated to more specific terms (10):
vangl2, phactr4, dvl2, fuz, vasp, fzd6, rfx2, pnhd, fzd8, grhl2
